GO term: ammonium transmembrane transporter complex
Species: Arabidopsis thaliana
Database: Gene Ontology annotations
Description: High affinity ammonium transporter complex that enables the transfer of ammonium from one side of a membrane to the other.
Identifier: GO:0110067
Parent terms: is a transmembrane transporter complex
Aspect: cellular component
Evidence codes: IDA direct assay; IPI physical interaction

Genes annotated directly (2):
- AMT1;1 (ammonium transporter 1;1): part of, IDA PMID:23463773; IPI PMID:23463773
- AMT1;3 (ammonium transporter 1;3): part of, IDA PMID:23463773; IPI PMID:23463773
